Cell type: P. tubule, Kidney
Species: Mus musculus
Database: singleCellBase
Papers: Only Hyperuricemia with Crystalluria, but not Asymptomatic Hyperuricemia, Drives Progression of Chronic Kidney Disease
Tissue: Kidney

Markers, PMID 32938648 (5):
Cyp7b1 Dab2 Drand1b Ghr RP24-362L9.2
